Organism: Homo sapiens
Source: Harmonizome dataset GO Biological Process Annotations 2025
Set type: biological process
Association: gene-biological process associations from curated gene annotations
Measurement: association by literature curation

Genes (12):
ATP6V0A1, RNASEK, ATP6V1D, ATP6V0B, CLCN3, ATP6AP1, ATP6V1H, ATP6V0C, TMEM9, ATP6V1F, ATP6AP2, ATP6V1A

Gene list: endosomal lumen acidification
Any process that reduces the pH of the endosomal lumen, measured by the concentration of the hydrogen ion. (Gene Ontology, GO_0048388)
Link: http://amigo.geneontology.org/amigo/term/GO:0048388
